Organism: Mus musculus
Source: Mouse Genome Informatics, Mammalian Phenotype annotations of single-gene genotypes

Genes whose perturbation gives this phenotype (6):
- Gtf2i (general transcription factor II I): Gtf2i<Gt(XE029)Byg>/Gtf2i<+> PMID:19109438
- Slc10a7 (solute carrier family 10 (sodium/bile acid cotransporter family), member 7): Slc10a7<tm1a(EUCOMM)Hmgu>/Slc10a7<tm1a(EUCOMM)Hmgu> PMID:30082715
- Trp53bp2 (transformation related protein 53 binding protein 2): Trp53bp2<tm1Xlu>/Trp53bp2<tm1Xlu> PMID:27447114
- 2700049A03Rik (RIKEN cDNA 2700049A03 gene): 2700049A03Rik<tm1.2Arte>/2700049A03Rik<tm1.2Arte> PMID:21750036
- Gtf2ird1 (general transcription factor II I repeat domain-containing 1): Gtf2ird1<Gt(XE465)Byg>/Gtf2ird1<+> PMID:19109438
- Fgf9 (fibroblast growth factor 9): Fgf9<tm1.2Zqch>/Fgf9<tm1.2Zqch> PMID:33959039

Phenotype: narrow head
a shorter ear- to -ear distance resulting in the appearance of a thin face and a protruding nasal region
Identifier: MP:0003742
Parent terms: is a abnormal head shape
